Progesterone Resistance in Endometriosis
Homo sapiens, Enrichr library Elsevier Pathway Collection

Set type: genes taking part in a curated pathway
Resource: http://www.transgene.ru/disease-pathways/

Genes (13):
- BCL2L11 (BCL2 like 11)
- CASP3 (caspase 3)
- CYP26A1 (cytochrome P450 family 26 subfamily A member 1)
- ESR2 (estrogen receptor 2)
- PGR (progesterone receptor)
- IGFBP1 (insulin like growth factor binding protein 1)
- RXRA (retinoid X receptor alpha)
- FOXO1 (forkhead box O1)
- CRABP2 (cellular retinoic acid binding protein 2)
- HSD17B2 (hydroxysteroid 17-beta dehydrogenase 2)
- CCND1 (cyclin D1)
- CCND2 (cyclin D2)
- RARA (retinoic acid receptor alpha)
